Organism: Xenopus tropicalis
Source: Alliance of Genome Resources disease annotations
Evidence codes: IEA electronic annotation

Associated genes (14):
- ccng1 (cyclin G1): marker via orthology, IEA based on CCNG1 (Hsa)
- egfr (epidermal growth factor receptor): marker via orthology, IEA based on EGFR (Hsa)
- adar (adenosine deaminase, RNA-specific): implicated via orthology, IEA based on ADAR (Hsa)
- gstm1 (glutathione S-transferase mu 1): implicated via orthology, IEA based on GSTM1 (Hsa)
- fgfr3 (fibroblast growth factor receptor 3 (achondroplasia, thanatophoric dwarfism)): implicated via orthology, IEA based on FGFR3 (Hsa)
- mx1 (MX dynamin-like GTPase 1): marker via orthology, IEA based on MX1 (Hsa)
- mthfr (methylenetetrahydrofolate reductase (NAD(P)H)): implicated via orthology, IEA based on MTHFR (Hsa)
- ube3a (ubiquitin protein ligase E3A (human papilloma virus E6-associated protein, Angelman syndrome)): implicated via orthology, IEA based on UBE3A (Hsa)
- tlr3 (toll like receptor 3): marker via orthology, IEA based on TLR3 (Hsa)
- cdkn2b (cyclin-dependent kinase inhibitor 2B): marker via orthology, IEA based on CDKN2A (Hsa)
- foxp3 (forkhead box P3): implicated via orthology, IEA based on FOXP3 (Hsa)
- tlr9 (toll like receptor 9): marker via orthology, IEA based on TLR9 (Hsa)
- cd274 (CD274 molecule): marker via orthology, IEA based on CD274 (Hsa)
- mhc2-dab (major histocompatibility complex, class II, DA beta): implicated via orthology, IEA based on HLA-DPB1 (Hsa), HLA-DRB1 (Hsa)

Further genes annotated to more specific terms (36):
ccl20, ccl20.2, ccl20a, cib1, ctla4, cxcr4, il10, il12b, il6, LOC100485927, LOC100486059, LOC100486737, LOC100491706, LOC100493406, LOC100495962, LOC108644478, LOC116407943, LOC116408033, myd88, nlrp12, nlrp3l, pdcd1, ptpn11, ptpn6, rhoh,
serpinf1, tap1, tgfb1, tlr2, tlr7, tlr8, tmc6, tmc8, tnf, xilr1, xilr2

Disease: Human papillomavirus infectious disease
A viral infectious disease that has material basis in human papillomaviruses, which establish productive infections only in the stratified epithelium of the skin or mucous membranes. These viruses cause warts and sometimes tumors. They are transmitted by sexual contact.
Identifier: DOID:11166
Synonyms: HPV; Papillomavirus Infection; papillomavirus infections; papillomavirus infectious disease
Parent terms: is a DNA Virus Infections; is a Uterine Cervical Neoplasms; is a Tumor Virus Infections
Child terms with annotated genes: recurrent respiratory papillomatosis (13); common wart (1); skin papilloma (31)
